Gene list: MP_BRAIN_ATROPHY
Species: Mus musculus
Database: MSigDB 2026.2.Mm, Mammalian Phenotype Ontology
Description: acquired diminution of the size of the brain associated with wasting as from death and reabsorption of cells, diminished cellular proliferation, decreased cellular volume, pressure, ischemia, malnutrition, reduced function or malfunction, or hormonal changes
Exact source: MP:0012506

Members (26):
- Gnptab (N-acetylglucosamine-1-phosphate transferase, alpha and beta subunits)
- Cers1 (ceramide synthase 1)
- Htt (huntingtin)
- Morc2a (microrchidia 2A)
- Opa1 (OPA1, mitochondrial dynamin like GTPase)
- Tubb4a (tubulin, beta 4A class IVA)
- Spg11 (SPG11, spatacsin vesicle trafficking associated)
- Ppt1 (palmitoyl-protein thioesterase 1)
- Prnp (prion protein)
- Eml1 (echinoderm microtubule associated protein like 1)
- Zfyve26 (zinc finger, FYVE domain containing 26)
- Bicd2 (BICD cargo adaptor 2)
- Eef1d (eukaryotic translation elongation factor 1 delta)
- Dnah5 (dynein, axonemal, heavy chain 5)
- Jam3 (junction adhesion molecule 3)
- Smpd1 (sphingomyelin phosphodiesterase 1, acid lysosomal)
- Wwox (WW domain-containing oxidoreductase)
- Cacna1a (calcium channel, voltage-dependent, P/Q type, alpha 1A subunit)
- Prkab1 (protein kinase, AMP-activated, beta 1 non-catalytic subunit)
- Ptms (parathymosin)
- L1cam (L1 cell adhesion molecule)
- Grid2 (glutamate receptor, ionotropic, delta 2)
- Psen1 (presenilin 1)
- Cntnap1 (contactin associated protein-like 1)
- Clp1 (CLP1, cleavage and polyadenylation factor I subunit)
- Elp2 (elongator acetyltransferase complex subunit 2)
